Gene set: gaba receptor binding
Species: Homo sapiens
Database: Harmonizome dataset GO Molecular Function Annotations 2015
Description: Interacting selectively and non-covalently with the gamma-aminobutyric acid (GABA, 4-aminobutyrate) receptor. (Gene Ontology, GO_0050811)
Link: http://amigo.geneontology.org/amigo/term/GO:0050811
Set type: molecular function

Genes (12):
- GABARAPL1 (GABA type A receptor associated protein like 1)
- ARFGEF2 (ARF guanine nucleotide exchange factor 2)
- GABRG1 (gamma-aminobutyric acid type A receptor subunit gamma1)
- GABARAP (GABA type A receptor-associated protein)
- TRAK2 (trafficking kinesin protein 2)
- JAKMIP1 (janus kinase and microtubule interacting protein 1)
- GABARAPL2 (GABA type A receptor associated protein like 2)
- PLCL1 (phospholipase C like 1 (inactive))
- GABRA5 (gamma-aminobutyric acid type A receptor subunit alpha5)
- PPP2CA (protein phosphatase 2 catalytic subunit alpha)
- PLCL2 (phospholipase C like 2)
- TRAK1 (trafficking kinesin protein 1)
